# abnormal protein localization to nucleolus during mitosis

Organism: Schizosaccharomyces pombe
Source: PomBase single-locus phenotype annotations

A cell phenotype observed in the vegetative growth phase of the life cycle in which the localization of a protein to the nucleolus is abnormal during mitotic nuclear division.

Genes whose perturbation gives this phenotype (1):
- cdc14 (SIN component Cdc14): cdc14-118 (amino_acid_mutation, Not assayed or wild type, microscopy) PMID:15265986

Identifier: FYPO:0003839
Synonyms: abnormal protein localisation to nucleolus during mitosis; abnormal protein localization to nucleolus during mitosis during vegetative growth
Parent terms: is a abnormal protein localization during vegetative growth
